# macrocephaly-autism syndrome

Organism: Caenorhabditis elegans
Source: Alliance of Genome Resources disease annotations
Evidence codes: IEA electronic annotation

A syndrome characterized by macrocephaly, facial phenotypes including square outline with frontal bossing, 'dished-out' midface, biparietal narrowing, and long philtrum, developmental delay and autism that has material basis in heterozygous mutation in the PTEN gene on chromosome 10q23.

Associated genes (1):
- daf-18 (Phosphatidylinositol 3,4,5-trisphosphate 3-phosphatase and dual-specificity protein phosphatase daf-18): implicated via orthology, IEA based on PTEN (Hsa); IEA based on PTEN (Hsa), Pten (Mmu)

Identifier: DOID:0060867
Synonyms: autism spectrum disorder (ASD) with macrocephaly; autism spectrum disorder and macrocephaly; macrocephaly-intellectual disability-autism syndrome
Parent terms: is a autosomal dominant disease; is a autistic disorder; is a syndrome; is a Facies; is a Macrocephaly
